CEREBROVASCULAR DISEASE
Homo sapiens, Enrichr library Jensen DISEASES Experimental 2025

Set type: genes associated with a disease
Resource: http://diseases.jensenlab.org/

Genes (507):
ABCB8 ABCG5 ABCG8 ACAD10 ACSM4 ADIPOR1 ADORA1 AGAP3 AGAP5 ALDH2 AMFR ANK2 ANKRD44 ANXA4 AOC1 AOPEP APOC1 APOC2 APOC4 APOE ARHGAP32 ARHGEF16 ARMS2 ARNT2 ARPC5L
ARSJ AS3MT ASB3 ASIC3 ASPRV1 ATG9B ATIC ATP1B2 ATP2B1 ATP6V1F ATP8B2 ATXN2 BBIP1 BCAM BCAR1 BET1L BFSP1 BGLAP BLM BNIP1 BOLL BORCS7 BPI BRAP C17orf107
C19orf38 C22orf42 CACNB2 CALU CAMK2D CAMTA2 CARF CARM1 CAV1 CAV2 CCDC136 CCDC141 CCDC171 CCDC71L CCND2 CCT3 CD163 CD163L1 CD68 CDC123 CDC5L CDK5 CDKAL1 CDKN1A CDKN1C
CDKN2A CDKN2B CDKN2C CELF1 CENPA CFDP1 CH25H CHRNA1 CHRNA3 CHRNA5 CHRNB1 CHRNE CHST6 CIB4 CKS1B CLEC4C CLIC6 CLK2 CLPTM1 CNNM2 COL4A1 COL4A2 COPS5 CPNE5 CTPS1
CTRB1 CTRB2 CUL4A CYB5R1 CYP20A1 CYP4V2 DAB1 DCAF12L2 DEFA1 DEFA4 DEFA6 DEFB1 DEMA1 DENND3 DHTKD1 DMBT1 DMRTA1 DNM2 DPM3 DRAM1 DSCAM DUT DYNC2LI1 DYNLRB2 DYRK1A
EDNRA EIF4A1 ENO3 EPB41L3 EPS15 ESR2 EXOC6 F11 FAF1 FAM117B FAM13B FASTK FBN1 FDPS FERD3L FES FGA FGB FGD5 FGD6 FGF11 FGF23 FGG FHIT FHL5
FILIP1 FKBP7 FLAD1 FLI1 FLNC FLT1 FMO1 FMO4 FN1 FOXF2 FOXQ1 FURIN FXR2 GALNT4 GFER GJA5 GJA8 GLMP GLTPD2 GMCL1 GNAO1 GOLGA1 GORAB GOSR2 GP1BA
GRTP1 HCN3 HCN4 HDAC9 HDDC3 HHEX HS3ST6 HTRA1 HYKK ICA1L IFIT2 IFIT3 IFITM1 IFITM2 IFITM3 IFITM5 IGF1R IGF2BP2 IL6R INA IREB2 IRF1 JCAD JPH3 KANK2
KAZN KCNH2 KCNJ1 KCNJ5 KCNJ6 KCNK3 KCNN2 KCNN3 KCNQ1 KCP KIAA1755 KIF11 KL KLKB1 KPTN KRTAP10-1 KRTAP10-2 KRTCAP2 LAMP1 LDLR LINGO2 LIPA LMNA LPA LRAT
LRMDA LRP1 LRPPRC LRRC3 LRRC37A2 MADD MAN2A2 MAPKAPK5 MARS2 MCMDC2 MED22 MEIOB MEIS3 MINK1 MMP12 MMP13 MMP3 MPDU1 MSRB1 MTAP MTMR3 MTX1 MUC1 MXD1 MYBPC3
MYEOV MYO1A MYOC MYOCOS MYOG MYOZ1 NAB2 NANOG NANOGNB NAPA NBEAL1 NCOR2 NDUFA10 NDUFA12 NDUFB10 NECTIN2 NEMP1 NEO1 NEURL1 NINJ2 NKX2-5 NLGN2 NLRP6 NME5 NOC3L
NOS3 NOXO1 NPW NR2C1 NR2C2 NR6A1 NSUN6 NT5C2 NTHL1 NUDT5 NXPH4 NYAP2 OBP2B OLFML2A OPN1SW OSBPL9 P4HA2 PAN3 PAQR6 PARN PBXIP1 PCID2 PCSK2 PDCD1 PDCD4
PDE3A PDLIM4 PFN1 PGGHG PHF20 PHTF2 PIK3CG PITPNA PITX2 PJVK PKD2L2 PKLR PLCE1 PLCL1 PLD2 PLEKHA1 PLEKHA3 PLEKHH2 PLG PLRG1 PMF1 PMVK POC1B POLR2A PPFIA4
PPP1R42 PRC1 PRDM16 PRDM2 PRKRA PRPF8 PRRC2C PRRX1 PSMA4 PSMB6 PSMC3 PSMD13 PTCH1 PTK2 PTPRG PYGO2 QTRT1 RAB44 RAPSN RBM20 RBM39 RCCD1 REC114 RELB RFLNA
RFPL2 RFTN2 RIC8A RILP RIN2 RNF144A RNF151 RNF167 RP1 RPEL1 RPL35 RPL3L RPL7A RPRD1B RPRML RPS2 RSBN1L RTP5 RUNX1 RUSC1 SAT2 SBF2 SCAMP3 SCARF1 SCGB1C1
SCMH1 SEC24C SEC61A2 SEMA4A SENP3 SERPINA1 SERPINA10 SERPINA11 SERPINA6 SERPINA9 SF3B1 SGK3 SH2B3 SH3PXD2A SHBG SHC1 SHE SHMT2 SIRT3 SLC22A3 SLC22A4 SLC22A5 SLC24A3 SLC25A11 SLC25A44
SLC2A14 SLC2A3 SLC35F6 SLC35G6 SLC39A12 SLC39A13 SLC43A2 SLC47A1 SLC4A2 SLC50A1 SLC5A4 SLC67A1 SLC8A2 SLCO1A2 SLCO1B1 SLFNL1 SMARCA4 SMG5 SNCAIP SNRNP27 SOX15 SOX17 SPAG7 SPC24 SPCS3
SPEM1 SPEM2 SPEM3 SPI1 SRSF3 STARD13 STAT6 STC2 STKLD1 STN1 SUPT3H SURF1 SURF2 SURF4 SURF6 SUSD1 SVIL SWAP70 SYNE2 SYNGR3 SYNPO2L TBL3 TBX5 TCF24 TCF7L2
TDRD10 TDRD7 TGM2 THBS3 TIGAR TLCD2 TM4SF5 TMED1 TMEM102 TMEM170A TMEM183A TMEM60 TMEM79 TMOD1 TMUB1 TNFSF12 TNFSF13 TOMM40 TP53AIP1 TRA2B TRIM36 TRIM46 TRPM2 TSC2 TSHB
TSPAN2 TSPEAR TSTD2 TTN TWIST1 UFL1 ULK4 UNC45A USP34 USP54 VAMP4 VEZT VHLL VMO1 WASHC3 WDR12 WDR38 WDR81 WIPF1 WNK1 WNT8A WNT9B XKR5 ZBTB14 ZBTB4
ZCCHC14 ZFHX3 ZNF474 ZNF541 ZNF598 ZNF746 ZNF777
